# Gly-tRNA(Ala) deacylase activity

Organism: Dictyostelium discoideum
Source: Gene Ontology annotations
Aspect: molecular function
Evidence codes: IEA electronic annotation; ISS sequence or structural similarity

Catalysis of the reaction: glycyl-tRNA(Ala) + H2O = tRNA(Ala) + glycine + H+.

Genes annotated directly (1):
- dtd (D-tyrosyl-tRNA deacylase): enables, ISS; IEA

Identifier: GO:0106026
Parent terms: is a aminoacyl-tRNA deacylase activity
